NAD(P)H dehydrogenase (quinone) activity
Escherichia coli K-12, Gene Ontology annotations

Catalysis of the reaction: NAD(P)H + H+ + a quinone = NAD(P)+ + a quinol.

Identifier: GO:0003955
Parent terms: is a oxidoreductase activity, acting on NAD(P)H, quinone or similar compound as acceptor
Child terms with annotated genes: NADPH dehydrogenase (quinone) activity (7); NADH dehydrogenase (quinone) (non-electrogenic) activity (12)
Aspect: molecular function
Evidence codes: IBA biological aspect of ancestor; IDA direct assay; IEA electronic annotation; IMP mutant phenotype

Genes annotated directly (10):
- kefF (regulator of KefC-mediated potassium transport and quinone oxidoreductase): enables, IDA PMID:21742892; IEA; IBA
- kefG (glutathione-regulated potassium-efflux system ancillary protein KefG): enables, IEA; IBA
- mdaB (NADPH:quinone oxidoreductase MdaB): enables, IBA
- nfsA (NADPH-dependent nitro/quinone reductase NfsA): enables, IDA PMID:27986535; IBA
- nfsB (NAD(P)H-dependent nitroreductase NfsB): enables, IDA PMID:12788749; IEA
- qorB (NAD(P)H:quinone oxidoreductase): enables, IEA
- rclA (cupric reductase RclA): enables, IBA
- wrbA (NAD(P)H:quinone oxidoreductase): enables, IDA PMID:16672604; IMP PMID:16672604; IEA; IBA
- ycaK (putative oxidoreductase YcaK): enables, IBA
- yieF (quinone reductase): enables, IEA; IBA

Further genes annotated to more specific terms (7):
ndh, nuoA, nuoB, nuoC, nuoI, nuoK, nuoN
